FEV (FEV transcription factor, ETS family member)
Homo sapiens, ChEA3, ARCHS4 co-expression library

Content: the 300 genes whose expression follows the factor's most closely across public RNA-seq samples

Co-expressed genes (300):
CFC1 SCG5 GCG CRYBA2 PCSK2 PCSK1N TTR GC CHGB CD99 TM4SF4 ELAPOR1 TUSC3 PTPRN SCG2 SLC7A8 F10 CYSTM1 QPCT SMIM24 TMEM176B BEX1 DDC DNAJC12 PTPRN2
PHOX2A KCNK16 SSR4 USH1C ARFGEF3 TMEM176A SCGN SLC6A4 NENF CPE RNASEK SPINT2 UCN3 SCG3 TMOD1 FAM167A TMEM59 WNT4 KCNA5 ISL1 HEPACAM2 SLC30A8 PEMT RIMBP2 HAND2
NEUROD1 VWA5B2 FAM222A SYNGR4 NAA20 GPR119 ERLN ABCC8 KCNMB2 MBOAT4 FAP GNAS GPX3 CHGA GCH1 P4HTM ICA1 TPD52 NEURL1 PDK4 PRRT4 C2CD4B PAM LOXL4 RAB3B
CALY EGR4 TMEM61 NPDC1 NUPR2 KCNK17 ENPP2 ELL2 FAM131C RGS4 RFX6 GCK KCNK3 BEX5 CACNA1C MAMLD1 EGFEM1P BEX2 ZNF331 RGS5 SLC7A2 MTMR7 SCGB2A1 NKX2-2 SLC6A2
SSTR2 ST18 PAPSS2 GOLT1A QDPR HSD17B14 PAX6 RPH3AL NOL4 CLU CFC1B PCDH17 CRIP2 TTC8 SLC37A4 CEP126 CMTM8 DOK4 FXYD6-FXYD2 RAI2 TMEM200A FAM174A RHBDD2 EPCAM RIIAD1
EML5 SEZ6L2 KIF12 CNTN1 MYO3A GNG4 SSTR3 CDS2 INSM2 ERO1B FKBP2 PCBD1 SLC7A14 RAP1GAP2 TUNAR SLC38A4 C2CD4A ABHD14A PDK3 WFS1 TTC39A PLD3 ARX AKAIN1 BEX4
SEC11C MAOB FFAR1 SHD NPC1L1 A1CF HMGCLL1 PLPPR2 DIP2C-AS1 BSCL2 MARCHF11 STX1A TMEM179 RFK TMEM14A POU6F2 CCDC184 RCAN2 ACTL6B TMEM86B NR0B1 KCNK1 GRIA3 SMIM22 CYP4F24P
SIM1 KCNH6 FXYD2 CHRNB2 LRPAP1 MYCN ATP6V0B KL EPHX2 GAD2 HS6ST3 NKX6-1 ATP6AP1 BAIAP3 SYT7 TMEM236 ATP6AP2 PARM1 CKMT1A USP2 CACNB2 SEZ6L TMX4 KCNJ6 PAK3
GNAI1 DYNLT3 NDUFB10P2 CHID1 HOOK1 MLF1 TLX2 SURF4 NAT16 PCDHB4 PHOX2B MLXIPL GPRIN1 PLCXD3 CNTN4 SNTG1 SLC35F3 PLCE1 GABARAP LRP11 NBDY FAR2P3 RAB3C DUSP26 HCFC2P1
CACNA2D2 SNRPN CDK5R2 SSX2IP PGAP4 RIPPLY2 PPY FAM174B TSPAN2 DBH ALDH1A1 COX8A VWA5A ATP6V1G1 MPC2 SELENOK FXYD6 VKORC1 SLC17A8 CHST9 CHRNA3 GPR142 TMEM196 APLP1 CUTA
CNNM1 SLC16A12 PPP1R1A RASD1 LRRC24 DPP6 TWIST1 MRLN TMEM9 GNG10 SPOCK3 NECAB2 PLPPR1 PPY2P TUBB2A SLC35F4 MNX1 SSTR1 SH3GL2 FAR2P2 COA3 GPR3 ADGRG2 LCORL CFAP65
DDX25 ATP6V1D GSTO2 ZSCAN1 CRMP1 RGS17 RGPD5 GABARAPL2 RGL3 SGSM1 SEC24D TMED4 SCP2 RTL5 ATP6V0E2 RIN2 SERTAD4BP PAK6 GSTM3P1 CHMP1B MOB1B RGS7 ZSCAN12P1 NPAS4 ATRAID
